Organism: Homo sapiens
Source: Human Phenotype Ontology gene annotations

Genes with this phenotype in their diseases (1):
- SHOX (SHOX homeobox): Léri-Weill dyschondrosteosis (ORPHA:240, very frequent); Leri-Weill dyschondrosteosis (OMIM:127300)

Phenotype: Dorsal subluxation of ulna
Partial dislocation of the ulna in the dorsal direction.
Identifier: HP:0006459
Parent terms: is a Abnormal morphology of ulna
